# ATF3 (activating transcription factor 3)

Organism: Homo sapiens
Source: ChEA3 tissue library, lung
Content: genes co-expressed with the factor in samples of this tissue

Co-expressed genes (300):
FOSB, JUN, KLF4, TRIB1, SLC25A25, NR4A1, HBEGF, EGR1, PIGA, NCOA7, ZFP36, ETS2, SLC19A2, RHOB, ICAM4, ITPKC, ERRFI1, EGR2, FOS, BTG2, GARIN4, CSRNP1, PPP1R15A, EGR3, IQCN,
ELF3, NFKBIZ, GEM, SCNN1G, SERTAD1, KLF6, TOB2, DNAJA4, BCL6, SGMS2, SOCS3, ARC, EZR, PELI1, JUND, SIRT1, SGK1, BRD2, SDC4, PER1, NXF1, ATP12A, ZFAND5, TP53INP2, DDX3Y,
CXCL2, JUNB, LDLR, TIPARP, ZC3H12A, MCL1, TMPRSS2, CYP4X1, AGR3, TCIM, KLF10, KNDC1, MYLIP, RP11-779O18.2, KLF5, RASL11A, NEDD9, BMP2, CRY2, SCGB1A1, BAIAP2, NSUN7, ZFP36L1, SLPI, ICAM1,
SCNN1B, CIMAP1B, SLC15A2, USP54, OVOL1, CEBPD, LRIG1, AC254995.1, MUC15, C11orf96, FLRT3, STEAP4, ENTREP1, HEXIM1, EPPIN-WFDC6, LRRC4, ATP2C2, SRF, KRTAP3-1, NR4A3, TTC21A, HSPD1P21, DUSP1, CH507-42P11.8, PPP1R10,
SEMA4A, IL6R, UBL3, CCN1, MRPL42P2, KDM6B, GAS2L2, RNF39, KLK11, RNF145, DNALI1, SACK1E, FEM1C, CXCL17, RCAN1, CMAHP, MAFB, GADD45B, CYP2B7P, LTO1P1, SYBU, RFX2, RASD1, CRTAC1, NEIL1,
SAT1, TAPT1, PPP1R15B, BHLHE40, CCDC78, LRRC71, ZBBX, SIK1, TRPV4, CYP2A13, DNAI1, CFAP70, OTUD1, CIMIP2B, CFAP90, CFAP73, RGS16, SLC25A47P1, ALOX15, ZSWIM6, CYP2J2, IL20RA, MAP6, SPEF1, RALGDS,
C11orf16, DUSP8, GATA6, DUOXA1, RBBP6, CITED2, KLF9, CCDC17, BAG3, WDR38, PER2, SLC25A44, ARHGEF5, SERPINI2, PLEKHG7, WFDC6, TPPP3, DUSP6, ID4, RND1, ST6GALNAC2, LRRC46, DCST2, TSNAXIP1, CFAP44,
FAM8A4P, DUOX1, CFAP91, FOXJ1, IFT140, HCAR2, DLC1, WIF1, RYBP, TFCP2L1, RTL5, SFTPD, CR392000.1, HSPA1B, CYB5D1, KLHL15, DRC1, VWA3A, ACADL, C7orf57, CYP4Z1, AKAP14, LRRC23, LGI3, SPRY4,
DNAI2, MFSD2A, C6orf118, HLF, CFAP276, LONRF1, FAM20A, PHYHIP, IER5, PLEKHS1, PLK3, CIMAP3, BEST4, RP11-467J12.4, IRX5, GOLGA2P10, CACNA2D2, CD83, CTAGE4, JDP2, TSPOAP1, CCDC191, RNF19B, SLC46A2, CFAP65,
SLC44A4, IL34, SPATS1, ICAM5, GPR162, KLKB1, ODAD3, FAAH, DCDC2B, B3GNT5, PRR29, DRC3, SERPINB1, ZBTB21, CSPG4P10, JMJD7-PLA2G4B, MARCHF10, HOXD1, STOML3, RIBC1, ZMAT1, WSB1, TMEM125, MAP3K8, RAB11FIP1,
FAM53C, SELENBP1, CCDC146, MTARC2, ANKRD65, C3orf52, ZMYND10, PPP1R14C, KRT17P1, ZNF204P, MAPK15, MST1P2, CIBAR2, ARL5B, CD164L2, HSPB8, LYPD2, DYRK3, CYP2F1, MMP28, MAP3K19, TP53BP2, CDS1, CHST9, ODAD1,
CH25H, LDLRAD1, CDHR4, ZDHHC11B, RRAD, CYP4B1, PLA2G4F, SLC6A1, MIDN, SLC26A9, FANK1, ZDHHC1, CAPS, CFAP52, SPAG6, DDX3X, SPATA18, FOSL2, TEKT2, SOCS2, TEKT1, NR4A2, PLXNB1, RP1-13D10.2, CLK1
